SOX18 (SRY-box transcription factor 18)
Homo sapiens, ChEA3 tissue library, circulatory

Content: genes co-expressed with the factor in samples of this tissue

Co-expressed genes (300):
DMTN, MARCKSL1, MAP3K11, FAM78A, ARAP3, ARHGEF15, TAMALIN, ELK3, HOXA9, RHOJ, NOS3, GIMAP1, TIE1, C1QTNF5, ADCY4, CLEC14A, SIPA1, ERG, PBX2, TRAF7, CMIP, FAM43A, MEX3A, NBEAL2, CCM2L,
ESAM, SF3A2, TMEM255B, HHEX, NRARP, HOMER3, ARHGAP17, NRROS, ARVCF, ACE, HSPB1, EML3, UBE2R2, SHANK3, RAB15, TIPE1, DIPK1B, RGL2, CTBP2, INKA1, TRIM47, SELENON, HDAC7, KIF26A, TGFB1,
FCGRT, GNAI2, WSCD1, SEMA6C, HOXD4, FGD5, RGS12, TSPAN18, TAF1C, ALDH1A2, PLCG1, PPM1F, ROBO3, PRXL2A, BMF, RAPGEF1, NUDT14, MATCAP1, AGAP3, MTMR9LP, DAB2IP, SLC25A29, SOX13, MANSC1, FLI1,
CYTH2, HIP1R, TAOK2, SHROOM2, ZNF358, CDH24, THEM6, GATA2, SSBP4, GRAMD1A, RNF44, WWTR1, LDB2, NXN, MTUS1, ST6GAL1, FSCN1, FIGNL2, JUP, AC009336.19, PRICKLE1, EFCC1, C17orf58, PRCP, HOXA7,
PIK3C2B, HOXA10, DOCK6, GIPC3, NR2F2, MTA1, C1orf226, ANP32A, JAG2, LIMD2, RP11-506K19.1, IL3RA, BCAM, PRPSAP1, RASIP1, NFATC1, CCNJL, TNFRSF14, HOXA4, GDPD5, FRAT1, GGA3, NOP53, MYRIP, RNASE1,
EMCN, LYL1, MMRN2, MAP3K3, TCN2, SLC29A1, HLA-E, ADAMTS7P1, HOXA2, SOX4, SLC45A3, BEX4, ABI3, TBX1, ZSCAN16, PRR14, WASF2, TMEM44, NEIL1, CRIP2, PLXND1, MAML3, SMARCC2, HOXA11, RPL3,
DELE1, HNRNPUL1, FHOD1, GPR162, VASH1, PDGFB, GATA3, SH2B3, CYYR1, MDFI, HOXA6, SLC67A1-AS, PURG, COL18A1, NHSL2, ATG9B, TSHZ1, ZBED3, DYRK1B, HOXA5, ZNF521, BRD3, GIMAP8, GPR146, TCF3,
PALMD, CCDC88C, OSBP2, BMP6, PROCR, EPHB4, TLE3, EBF4, CAVIN2, MAP4K2, ZCCHC3, TMEM39B, VAMP5, NINL, RP11-693N9.2, MAPRE2, RPS3, TLE2, C20orf96, ZFTA, VIM, CPSF1, SLC5A10, SMARCA4, AC255361.1,
SPNS2, SLC12A9, MFNG, AP2A2, SOX7, MED24, SEMA3F, CPLX1, PARVB, HIP1, PACS2, SHE, ADAM15, XRCC1, PLD2, SNN, LMO2, NYNRIN, NHERF2, VGLL4, PRKAR1B, ROBO4, ISL1, ARHGAP27, HAPLN3,
MDK, REPIN1, ICAM2, TECPR1, PGGHG, AIF1L, CRACR2B, VWF, CAPN11, CDH5, CHKB, PECAM1, CASKIN2, BLMH, SLC25A6, CADM4, NHSL3, CPNE5, GBGT1, NUP62, ZNF618, TMEM88, PRR29, ATAT1, CRACDL,
TXNDC5, HOXB7, EIF3F, DACH1, CASP12, RAMP2, MBOAT7, TSPAN14, NAXE, PDLIM1, ORAI2, S100A16, FBXL7, ITGA10, FBRSL1, ERF, PIR, PTMS, EFNB2, BEND7, INPP5D, TSPAN15, RPL10, SH3TC1, HMGN2P15,
INO80B-WBP1, DEAF1, TGM2, SHC2, CYP26A1, RFK, GIT1, WWC3, BMP4, CEP68, POLRMTP1, BFSP1, THSD1, HSPG2, ZFYVE19, GRAP, BMX, CPNE2, DGKZ, ECSCR, EPHB2, PIM3, NRGN, FBXL19, TDRD10
